DDX52 (Homo sapiens): relations recorded in curated interaction databases

DDX52 interacts with AATF (BioGRID) [PMID 26344197]; ANLN (BioGRID) [PMID 31586073]; ANO7 (BioGRID) [PMID 32176628]; AP4M1 (IntAct/BioGRID) [PMID 21988832]; AURKAIP1 (IntAct/BioGRID) [PMID 29568061]; AXL (IntAct/BioGRID) [PMID 35384245]; BET1 (IntAct/BioGRID) [PMID 29568061]; BIRC3 (BioGRID) [PMID 30948266]; BRD2 (BioGRID) [PMID 31753913]; BRD7 (BioGRID) [PMID 30940648]; BRPF3 (BioGRID) [PMID 31753913]; C9orf78 (BioGRID) [PMID 35241646]; CAND1 (IntAct/BioGRID) [PMID 21145461]; CCDC59 (IntAct/BioGRID) [PMID 28514442]; CCND1 (BioGRID) [PMID 21654808]; CDC42 (BioGRID) [PMID 31871319]; CDK7 (IntAct/BioGRID) [PMID 29568061]; CDKL2 (IntAct/BioGRID) [PMID 32707033]; CENPA (BioGRID) [PMID 34079125]; CFTR (IntAct) [PMID 36012204]; CHCHD4 (BioGRID) [PMID 33961781]; CHD3 (BioGRID) [PMID 28977666]; CHD4 (BioGRID) [PMID 28977666]; COIL (BioGRID) [PMID 34079125]; COPS5 (IntAct/BioGRID) [PMID 21145461].
DDX52 interacts with DDA1 (BioGRID) [PMID 37689310]; DDRGK1 (BioGRID) [PMID 32807901]; DDX18 (BioGRID) [PMID 24981860]; DDX23 (BioGRID) [PMID 34079125]; DHX40 (BioGRID) [PMID 34079125]; DIMT1 (BioGRID) [PMID 26344197]; DOT1L (BioGRID) [PMID 35850772]; DPP4 (BioGRID) [PMID 34709727]; EDF1 (IntAct/BioGRID) [PMID 30021884]; EED (BioGRID) [PMID 24457600]; ESF1 (BioGRID) [PMID 26344197]; ESR1 (IntAct/BioGRID) [PMID 31527615]; ESR2 (BioGRID) [PMID 29509190]; ETV3 (IntAct/BioGRID) [PMID 35140242]; FBL (IntAct/BioGRID) [PMID 29568061]; FGF3 (IntAct/BioGRID) [PMID 28514442]; FGFBP1 (BioGRID) [PMID 33961781]; FKBP5 (BioGRID) [PMID 35271311]; FLT3 (IntAct/BioGRID) [PMID 35384245]; FOXA1 (BioGRID) [PMID 27926873]; FOXL1 (IntAct/BioGRID) [PMID 25609649]; FOXL2 (IntAct/BioGRID) [PMID 25609649]; FOXM1 (IntAct/BioGRID) [PMID 25609649]; GAGE2D (BioGRID) [PMID 33961781]; GAGE8 (BioGRID) [PMID 33961781].
DDX52 interacts with GNL2 (BioGRID) [PMID 33961781]; GOLGA2 (IntAct/BioGRID) [PMID 29568061]; GPATCH4 (IntAct/BioGRID) [PMID 28514442]; H1-0 (IntAct/BioGRID) [PMID 30021884]; H1-1 (BioGRID) [PMID 33961781]; H1-6 (IntAct/BioGRID) [PMID 28514442]; H2AC4 (BioGRID) [PMID 27248496]; H2AC8 (BioGRID) [PMID 27248496]; H2BC21 (IntAct/BioGRID) [PMID 30021884]; H2BC5 (IntAct/BioGRID) [PMID 30021884]; H3C1 (IntAct/BioGRID) [PMID 29568061]; H3C10 (IntAct/BioGRID) [PMID 29568061]; H3C11 (IntAct/BioGRID) [PMID 29568061]; H3C12 (IntAct/BioGRID) [PMID 29568061]; H3C2 (IntAct/BioGRID) [PMID 29568061]; H3C3 (IntAct/BioGRID) [PMID 29568061]; H3C4 (IntAct/BioGRID) [PMID 29568061]; H3C6 (IntAct/BioGRID) [PMID 29568061]; H3C7 (IntAct/BioGRID) [PMID 29568061]; H3C8 (IntAct/BioGRID) [PMID 29568061]; H4C1 (BioGRID) [PMID 27248496, 30804502]; H4C11 (BioGRID) [PMID 27248496, 30804502]; H4C12 (BioGRID) [PMID 27248496, 30804502]; H4C13 (BioGRID) [PMID 27248496, 30804502]; H4C14 (BioGRID) [PMID 27248496, 30804502].
DDX52 interacts with H4C15 (BioGRID) [PMID 27248496, 30804502]; H4C16 (BioGRID) [PMID 27248496, 30804502]; H4C2 (BioGRID) [PMID 27248496, 30804502]; H4C3 (BioGRID) [PMID 27248496, 30804502]; H4C4 (BioGRID) [PMID 27248496, 30804502]; H4C5 (BioGRID) [PMID 27248496, 30804502]; H4C6 (BioGRID) [PMID 27248496, 30804502]; H4C8 (BioGRID) [PMID 27248496, 30804502]; H4C9 (BioGRID) [PMID 27248496, 30804502]; HABP4 (BioGRID) [PMID 28695742]; HLCS (IntAct/BioGRID) [PMID 21988832]; HMGN2 (IntAct/BioGRID) [PMID 30021884]; HNRNPCL2 (BioGRID) [PMID 33961781]; IFI16 (BioGRID) [PMID 25693804, 31665637]; IMP4 (BioGRID) [PMID 26344197]; JUN (IntAct) [PMID 25609649]; KRR1 (BioGRID) [PMID 26344197]; LHX2 (IntAct/BioGRID) [PMID 35140242]; LHX4 (IntAct/BioGRID) [PMID 35140242]; LIN28A (IntAct) [PMID 34816099]; LINC02910 (BioGRID) [PMID 33961781]; LMBR1L (BioGRID) [PMID 31073040]; MED10 (HPRD) [PMID 16169070]; MED19 (IntAct) [PMID 15175163]; MED29 (IntAct) [PMID 15175163].
DDX52 interacts with MED9 (IntAct) [PMID 15175163]; MEN1 (BioGRID) [PMID 35850772]; MMS19 (BioGRID) [PMID 22678362]; MNDA (IntAct/BioGRID) [PMID 25665578]; MPHOSPH10 (BioGRID) [PMID 26344197]; MTNR1A (IntAct/BioGRID) [PMID 26514267]; MYC (IntAct/BioGRID) [PMID 17314511, 29467282, 30415952, 36424410]; MYCN (BioGRID) [PMID 35013218]; NIFK (BioGRID) [PMID 34079125]; NOC2L (BioGRID) [PMID 26344197]; NOC4L (BioGRID) [PMID 26344197]; NOL10 (BioGRID) [PMID 26344197]; NOP2 (BioGRID) [PMID 33961781]; NOP56 (BioGRID) [PMID 34079125]; NPM1 (BioGRID) [PMID 33961781]; NR2C2 (BioGRID) [PMID 30463901]; OBSL1 (BioGRID) [PMID 24711643]; PARP1 (BioGRID) [PMID 34079125]; PAXIP1 (BioGRID) [PMID 22990118]; PCBP1 (BioGRID) [PMID 27684187]; PLEKHA4 (BioGRID) [PMID 31091453]; PMP22 (IntAct/BioGRID) [PMID 21988832]; POLR1E (BioGRID) [PMID 34079125]; POLR1G (BioGRID) [PMID 34079125]; PPARG (BioGRID) [PMID 30699358].
DDX52 interacts with PPP1CC (BioGRID) [PMID 30344098]; PPP1R15A (IntAct) [PMID 29109149]; PRC1 (BioGRID) [PMID 31586073]; PRKN (BioGRID) [PMID 35256949, 35509820]; PSKH1 (IntAct/BioGRID) [PMID 32707033]; PTGES3 (BioGRID) [PMID 35271311]; PTMA (BioGRID) [PMID 35271311]; PUM3 (BioGRID) [PMID 26344197]; RAB5A (IntAct/BioGRID) [PMID 29568061]; RAC1 (BioGRID) [PMID 31871319]; RAC2 (BioGRID) [PMID 31871319]; RAF1 (BioGRID) [PMID 36244648]; RARA (BioGRID) [PMID 33961781]; RBM39 (BioGRID) [PMID 28302793]; RC3H1 (BioGRID) [PMID 30209976]; RC3H2 (BioGRID) [PMID 30209976]; RECQL4 (BioGRID) [PMID 29229926]; RHOA (BioGRID) [PMID 31871319]; RHOB (BioGRID) [PMID 31871319, 34079125]; RHOBTB1 (BioGRID) [PMID 31871319]; RHOC (BioGRID) [PMID 31871319]; RHOD (BioGRID) [PMID 31871319]; RHOF (BioGRID) [PMID 31871319]; RHOJ (BioGRID) [PMID 31871319]; RHOV (BioGRID) [PMID 31871319].
DDX52 interacts with RIPK4 (BioGRID) [PMID 26972000]; RND2 (BioGRID) [PMID 31871319]; RNF2 (BioGRID) [PMID 24457600]; RPL14 (IntAct/BioGRID) [PMID 26186194, 28514442]; RPL18 (IntAct/BioGRID) [PMID 28514442]; RPL31 (BioGRID) [PMID 34079125]; RPL4 (BioGRID) [PMID 33961781]; RPS24 (BioGRID) [PMID 34079125]; RPS6 (IntAct/BioGRID) [PMID 29568061, 34079125]; RRP1B (IntAct/BioGRID) [PMID 20926688, 24981860]; RRP8 (IntAct/BioGRID) [PMID 28514442]; RSBN1 (IntAct/BioGRID) [PMID 28514442]; RSL1D1 (BioGRID) [PMID 26344197]; S100A2 (BioGRID) [PMID 33961781]; SENP3 (BioGRID) [PMID 33961781]; SERBP1 (BioGRID) [PMID 28695742]; SERF2 (BioGRID) [PMID 33961781]; SIRT7 (BioGRID) [PMID 22586326]; SLX4 (BioGRID) [PMID 37071664]; SNRNP40 (BioGRID) [PMID 37689310]; SNRNP70 (BioGRID) [PMID 29802200]; SOX2 (IntAct/BioGRID) [PMID 35140242]; SRPK2 (IntAct/BioGRID) [PMID 32707033]; STAU1 (BioGRID) [PMID 30948266]; STIP1 (BioGRID) [PMID 33239621].
DDX52 interacts with TIPARP (BioGRID) [PMID 35439318]; TRIM28 (BioGRID) [PMID 29955894]; TRIM67 (BioGRID) [PMID 36215168]; UTP23 (BioGRID) [PMID 28082392]; WDR76 (BioGRID) [PMID 27248496, 31353912]; WIF1 (BioGRID) [PMID 33961781]; ZC3H18 (BioGRID) [PMID 29298432]; ZNF22 (IntAct/BioGRID) [PMID 26186194, 28514442]; ZNF324B (IntAct/BioGRID) [PMID 28514442]; ZNF330 (BioGRID) [PMID 34079125]; ZNF668 (BioGRID) [PMID 33961781]; ZNF677 (BioGRID) [PMID 33961781]; ZRANB1 (BioGRID) [PMID 35944360].